Compound: 10-Hydroxycamptothecin
Species: Homo sapiens
Database: DSigDB
Evidence: PubChem bioassay activity

Targets (3):
- CYP3A4 (cytochrome P450 family 3 subfamily A member 4): Potency 12.5893 uM
- HBB (hemoglobin subunit beta): Potency 12.5893 uM
- TDP1 (tyrosyl-DNA phosphodiesterase 1): Potency 0.0184 uM; Potency 0.0206 uM; Potency 0.0517 uM; Potency 0.058 uM
